# Thrb (thyroid hormone receptor beta)

Organism: Mus musculus
Source: TFLink, small-scale evidence

Targets (4):
- Tshb (thyroid stimulating hormone, beta subunit): inferred by curator [TRRUST]; PMID 29087512, 16216492
- Ccnd1 (cyclin D1): inferred by curator [TRRUST]; PMID 18037966, 29087512
- Abcd2 (ATP-binding cassette, sub-family D member 2): inferred by curator [TRRUST]; PMID 29087512, 18834645
- Mlxipl (MLX interacting protein-like): inferred by curator [TRRUST]; PMID 29087512, 19324998
